Organism: Mus musculus (genes given as human orthologs)
Source: Harmonizome dataset MPO Gene-Phenotype Associations
Set type: phenotype
Association: gene-phenotype associations from phenotyping studies of knockout mice
Measurement: association by various assays depending on phenotype

Genes (16):
BIN3, BRCA1, CDC25A, CDKN1A, CDKN2A, GADD45A, HMGN1, MTF1, NBN, PER2, PTCH1, PTEN, RASSF1, TP53, TP53BP2, UIMC1

Gene list: increased incidence of tumors by ionizing radiation induction
higher than normal frequency of tumor incidence induced by radiation in which the individual particle or photon carries sufficient energy to completely remove an electron from its orbit; common types of this radiation include gamma-rays and X-rays (Mammalian Phenotype Ontology, MP_0004500)
Link: http://www.informatics.jax.org/searches/Phat.cgi?id=MP:0004500
